Organism: Mus musculus
Source: miEAA, GO Annotations indirect mature

microRNAs (48):
- mmu-miR-3105-5p
- mmu-miR-541-5p
- mmu-miR-466q
- mmu-miR-590-3p
- mmu-miR-26a-5p
- mmu-miR-139-5p
- mmu-let-7i-5p
- mmu-miR-466i-3p
- mmu-let-7c-5p
- mmu-let-7a-5p
- mmu-miR-297a-5p
- mmu-miR-762
- mmu-let-7b-5p
- mmu-miR-135a-5p
- mmu-miR-669c-3p
- mmu-miR-501-5p
- mmu-miR-495-3p
- mmu-miR-3473d
- mmu-miR-124-3p
- mmu-miR-5110
- mmu-miR-665-3p
- mmu-miR-5135
- mmu-miR-98-5p
- mmu-miR-466f-3p
- mmu-miR-3082-5p
- mmu-miR-363-5p
- mmu-miR-467f
- mmu-miR-671-5p
- mmu-miR-451a
- mmu-miR-674-5p
- mmu-miR-1192
- mmu-miR-181a-5p
- mmu-miR-135b-5p
- mmu-miR-7b-5p
- mmu-miR-329-3p
- mmu-let-7e-5p
- mmu-let-7g-5p
- mmu-miR-301b-3p
- mmu-miR-362-3p
- mmu-miR-3473c
- mmu-miR-1961
- mmu-miR-717
- mmu-miR-7a-5p
- mmu-let-7f-5p
- mmu-miR-335-3p
- mmu-miR-668-3p
- mmu-miR-3097-3p
- mmu-let-7d-5p

microRNA set: structural constituent of nuclear pore (GO:0017056)
